Gene list: Sporotrichosis
Species: Homo sapiens
Database: Enrichr library Rare Diseases AutoRIF Gene Lists
Set type: genes associated with a disease
Resource: https://amp.pharm.mssm.edu/geneshot/

Genes (79):
ADA, AFP, APC, ARC, BCHE, BCL2, BCR, BID, C3, CAD, CASP1, CBS, CCS, CD1A, CD22, CD27, CD36, CD4, CD40, CD68, CD69, CD80, CD83, CD86, COPA,
CYP3A4, CYP3A5, DMD, FAU, GAPDH, GIP, GSC, GSS, HOMEZ, HP, IFNG, IL10, IL17C, IL18, IL1B, IL2, ITCH, KIT, KLRG1, KY, LAT, LEPR, LTA, LYN, MAK,
MAL, MARS1, MBP, MNS1, MSC, NIN, NLRP3, NMS, NOS2, NTM, NTS, PIP, PLA2G4A, POLE, RAN, RELA, SLA, SMS, STAR, STRADA, TANK, TARS1, TGFB1, TLE5, TLR2,
TLR4, TNF, TOP2A, VIP
